Kinase: FGR (FGR proto-oncogene, Src family tyrosine kinase)
Species: Homo sapiens
Database: KEA3, ARCHS4.coexp library
Content: genes co-expressed with the kinase across public RNA-seq samples

Co-expressed genes (300):
ABCA7, ABTB1, ACSL1, ADA2, ADAM8, ADCY7, ADGRE1, ADGRE2, ADGRE3, ADGRE5, ADGRG3, AKNA, ALOX5, ANKRD13D, AOAH, AP5B1, APBB1IP, APOBEC3A, APOBR, AQP9, ARAP1, ARHGAP25, ARHGAP27, ARHGAP30, ARHGAP4,
ARHGAP45, ARHGAP9, ARHGEF1, ARRB2, ATG16L2, BST1, BTN3A1, C5AR1, CASP1, CCDC88B, CCR1, CCR2, CD1D, CD300A, CD300LB, CD300LF, CD37, CD53, CEACAM3, CEBPB, CFP, CHST15, CLEC12A, CLEC4D, CLEC4E,
CLEC7A, CORO1A, COTL1, CPPED1, CR1, CSF2RB, CSF3R, CSK, CTDSP1, CTSS, CXCR1, CXCR2, CYBA, CYBB, CYTH1, CYTH4, DENND3, DOCK2, DOCK8, DOK3, DPEP2, DYSF, EFHD2, EHBP1L1, ELF4,
EMILIN2, EVI2B, FAM157A, FAM78A, FCGR2C, FCGR3A, FCGR3B, FCN1, FERMT3, FES, FFAR2, FGD3, FGL2, FLOT2, FMNL1, FOLR3, FPR1, FPR2, FRAT1, FRAT2, FUT7, GCA, GIMAP8, GLIPR2, GLT1D1,
GMIP, GNAI2, GPBAR1, GPSM3, GRK2, GRK6, HCG27, HCK, HCLS1, HK3, HLA-A, HLA-B, HLA-C, HLA-E, HRH2, ICAM3, IFI30, IFITM2, IGSF6, IL10RA, IL17RA, IL4R, IL6R, IMPDH1, ITGAL,
ITGAM, ITGAX, ITGB2, JAML, KCNE3, KLF13, KLF2, LAPTM5, LCP1, LCP2, LFNG, LGALS9, LILRA1, LILRA2, LILRA3, LILRA5, LILRA6, LILRB2, LILRB3, LIMD2, LIMK2, LITAF, LRCH4, LRP10, LRRC25,
LSP1, LST1, LYN, LYZ, MAN2B1, MAP3K3, MBOAT7, MCL1, MEFV, MEGF9, MMP25, MNDA, MOB3A, MPEG1, MSRB1, MX2, MXD1, MYD88, MYO1F, MYO1G, MYO9B, NADK, NAGK, NBEAL2, NCF1,
NCF1B, NCF1C, NCF2, NCF4, NFAM1, NHSL2, NIBAN1, NLRC4, NLRP12, NOD2, OGFR, OSCAR, OXER1, P2RY13, PADI4, PARVG, PBX2, PHOSPHO1, PIK3CD, PIK3R5, PILRA, PLBD1, PLCB2, PLEKHO2, PLXNC1,
PPM1M, PPP1R18, PPP1R9B, PRAM1, PREX1, PRKCD, PROK2, PSAP, PSD4, PSTPIP1, PTAFR, PTK2B, PTPN6, PTPRJ, R3HDM4, RAB43, RAC2, RARA, RASGRP2, RASGRP4, RASSF2, RELT, RGS14, RGS19, RHOG,
RIN3, RIPOR2, RNF149, RNF166, RPS6KA1, RXRA, S100A8, S100A9, S1PR4, SAP25, SASH3, SBNO2, SECTM1, SELL, SELPLG, SEMA4D, SH3BP1, SH3BP2, SHKBP1, SIGLEC14, SIGLEC5, SIGLEC9, SIPA1, SIRPA, SIRPB1,
SIRPB2, SLC12A9, SLC15A3, SLC43A2, SLC45A4, SLC6A6, SLC7A7, SMAP2, SPI1, SSH2, STAT5B, STAT6, STK10, STK40, STXBP2, SUN2, SYK, TBC1D10C, TBXAS1, TCIRG1, TFEB, TGFB1, THEMIS2, TLR1, TLR2,
TLR4, TLR6, TLR8, TMEM154, TNFAIP2, TNFRSF10C, TNFRSF14, TNFRSF1A, TNFRSF1B, TXNIP, TYK2, TYMP, TYROBP, UNC13D, UNC93B1, VASP, VNN2, WAS, WIPF1, XPO6, YPEL3, ZBTB7B, ZDHHC18, ZNF467, ZYX
